cellular response to non-ionic osmotic stress
Sus scrofa, Gene Ontology annotations

Any process that results in a change in state or activity of a cell (in terms of movement, secretion, enzyme production, gene expression, etc.) as a result of a stimulus indicating an increase or decrease in the concentration of non-ionic solutes (e.g. mannitol, sorbitol) in the environment.

Identifier: GO:0071471
Parent terms: is a response to non-ionic osmotic stress; is a cellular response to osmotic stress
Aspect: biological process
Evidence codes: IEA electronic annotation

Genes annotated directly (1):
- PTGS2 (prostaglandin-endoperoxide synthase 2): involved in, IEA
